# Nitrogen Mustard Compounds

Organism: Homo sapiens
Source: Harmonizome dataset CTD Gene-Chemical Interactions
Set type: chemical
Association: gene-chemical associations by manual literature curation
Measurement: association by literature curation

Genes (12):
- CDH2 (cadherin 2)
- AHR (aryl hydrocarbon receptor)
- GSTA3 (glutathione S-transferase alpha 3)
- NFE2L2 (NFE2 like bZIP transcription factor 2)
- ALB (albumin)
- RPS6KA2 (ribosomal protein S6 kinase A2)
- TP53 (tumor protein p53)
- XRCC5 (X-ray repair cross complementing 5)
- DHFR (dihydrofolate reductase)
- IGF1R (insulin like growth factor 1 receptor)
- NFKBIA (NFKB inhibitor alpha)
- VIM (vimentin)

Link: http://ctdbase.org/detail.go?type=chem&acc=D009588
